Phenotype: Gait disturbance (part 3 of 3)
Species: Homo sapiens
Database: Human Phenotype Ontology gene annotations
Description: The term gait disturbance can refer to any disruption of the ability to walk.
Identifier: HP:0001288
Synonyms: Abnormal gait; Abnormal walk; Difficulty in walking; Gait abnormalities; Gait difficulties; Gait disturbances
Parent terms: is a Abnormality of movement
Child terms with annotated genes: Spastic gait (83); Gait ataxia (283); Broad-based gait (128); Gait imbalance (91); Unsteady gait (223); Shuffling gait (45); Waddling gait (129); Falls (58); Inability to walk (418); Steppage gait (97); Cerebellar ataxia associated with quadrupedal gait (4); Gait apraxia (4); Crouch gait (1); Tip-toe gait (97); Impaired tandem gait (14); Freezing of gait (6); Dystonic gait (3); Antalgic gait (6); Impaired toe-walking ability (3); Impaired heel-walking ability (2); Intoeing (2); Out-toeing (1); Hyperlordotic gait (1)
Further genes annotated only to more specific terms: 645

Genes with this phenotype in their diseases, continued:
- PKP1: Ectodermal dysplasia-skin fragility syndrome (ORPHA:158668, frequent)
- PLA2G6: PLA2G6-related neurodegeneration, infantile-onset (ORPHA:35069, occasional)
- PLEKHG4: Spinocerebellar ataxia type 4 (ORPHA:98765, frequent)
- PLEKHG5 (pleckstrin homology and RhoGEF domain containing G5): neuronopathy, distal hereditary motor, autosomal recessive 4 (OMIM:611067)
- PLP1 (proteolipid protein 1): Pelizaeus-Merzbacher disease, connatal form (ORPHA:280210, occasional); Pelizaeus-Merzbacher disease, classic form (ORPHA:280219, frequent); Null syndrome (ORPHA:280234, frequent); 1 more
- PMP2: Charcot-Marie-Tooth disease, demyelinating, type 1G (OMIM:618279)
- PMP22: Charcot-Marie-Tooth disease type 1E (ORPHA:90658, very frequent); Charcot-Marie-Tooth disease type 1A (ORPHA:101081, frequent); Charcot-Marie-Tooth disease type 1E (OMIM:118300, 1/1); 1 more
- PMS1: Lynch syndrome (ORPHA:144, occasional)
- PMS2: Lynch syndrome (ORPHA:144, occasional)
- PNPLA2: neutral lipid storage myopathy (OMIM:610717); Neutral lipid storage disease with myopathy (ORPHA:98908, frequent)
- PNPLA6: hereditary spastic paraplegia 39 (OMIM:612020)
- POLD1: Familial colorectal cancer Type X (ORPHA:440437, occasional)
- POLE: Familial colorectal cancer Type X (ORPHA:440437, occasional)
- POLG (DNA polymerase gamma, catalytic subunit): Autosomal dominant progressive external ophthalmoplegia (ORPHA:254892, occasional); Recessive mitochondrial ataxia syndrome (ORPHA:94125, frequent)
- POLG2: mitochondrial dna depletion syndrome 16B (neuroophthalmic type) (OMIM:619425, 1/1); Autosomal dominant progressive external ophthalmoplegia (ORPHA:254892, occasional)
- POMGNT1: Muscle-eye-brain disease (ORPHA:588, very frequent)
- POMT1: Muscle-eye-brain disease (ORPHA:588, very frequent); Congenital muscular dystrophy without intellectual disability (ORPHA:370980, frequent); autosomal recessive limb-girdle muscular dystrophy type 2K (OMIM:609308); 1 more
- POMT2: Muscle-eye-brain disease (ORPHA:588, very frequent); POMT2-related limb-girdle muscular dystrophy R14 (ORPHA:206559, frequent)
- POPDC1: autosomal recessive limb-girdle muscular dystrophy type 2X (OMIM:616812, very rare)
- PPIB (peptidylprolyl isomerase B): Autosomal dominant optic atrophy, classic form (ORPHA:98673, occasional)
- PPP2R2B: Spinocerebellar ataxia type 12 (ORPHA:98762, occasional)
- PPP3CA: Non-specific early-onset epileptic encephalopathy (ORPHA:442835, occasional)
- PRDM16: 1p36 deletion syndrome (ORPHA:1606, very frequent)
- PRDM5: brittle cornea syndrome 2 (OMIM:614170, 2/8)
- PRKCZ (protein kinase C zeta): 1p36 deletion syndrome (ORPHA:1606, very frequent)
- PRKN: autosomal recessive juvenile Parkinson disease 2 (OMIM:600116, 3/3)
- PRKRA (protein activator of interferon induced protein kinase EIF2AK2): dystonia 16 (OMIM:612067)
- PRNP: Huntington disease-like 1 (ORPHA:157941, frequent)
- PROK2 (prokineticin 2): Kallmann syndrome (ORPHA:478, occasional)
- PROKR2: Kallmann syndrome (ORPHA:478, occasional)
- PRPS1: X-linked Charcot-Marie-Tooth disease type 5 (ORPHA:99014, occasional); Charcot-Marie-Tooth disease X-linked recessive 5 (OMIM:311070)
- PRX: Charcot-Marie-Tooth disease type 4F (OMIM:614895)
- PSAP: Metachromatic leukodystrophy, adult form (ORPHA:309271, frequent)
- PSEN1: Alzheimer disease 3 (OMIM:607822); Behavioral variant of frontotemporal dementia (ORPHA:275864, occasional)
- PTRHD1: neurodevelopmental disorder with early-onset parkinsonism and behavioral abnormalities (OMIM:620747, 5/5)
- PUS3: Severe growth deficiency-strabismus-extensive dermal melanocytosis-intellectual disability syndrome (ORPHA:488627, frequent)
- PYCR2: PYCR2-related microcephaly-progressive leukoencephalopathy (ORPHA:481152, occasional)
- RAB11B: neurodevelopmental disorder with ataxic gait, absent speech, and decreased cortical white matter (OMIM:617807, 3/3)
- RAI1: Smith-Magenis syndrome (ORPHA:819, frequent)
- RANBP2: Familial acute necrotizing encephalopathy (ORPHA:88619, frequent)
- RARS1: RARS-related autosomal recessive hypomyelinating leukodystrophy (ORPHA:438114, frequent)
- REEP1: Autosomal dominant spastic paraplegia type 31 (ORPHA:101011, frequent)
- REEP2: spastic paraplegia 72b, autosomal recessive (OMIM:620606, 2/4)
- REL: 2p15p16.1 microdeletion syndrome (ORPHA:261349, occasional)
- RERE: 1p36 deletion syndrome (ORPHA:1606, very frequent)
- RFC2: Williams syndrome (ORPHA:904, very frequent)
- RFC4 (replication factor C subunit 4): Morimoto-Ryu-Malicdan neuromuscular syndrome (OMIM:621010, 4/4)
- RIC1: Catifa syndrome (OMIM:618761, 8/8)
- RILPL1: Oculopharyngodistal myopathy (ORPHA:98897, occasional)
- RNASEH1: progressive external ophthalmoplegia with mitochondrial DNA deletions, autosomal recessive 2 (OMIM:616479, 2/8)
- RNASEH2A: Aicardi-Goutières syndrome (ORPHA:51, frequent)
- RNASEH2B: Aicardi-Goutières syndrome (ORPHA:51, frequent)
- RNASEH2C: Aicardi-Goutières syndrome (ORPHA:51, frequent)
- RNF125: Tenorio syndrome (OMIM:616260, 1/6)
- RNF168: RIDDLE syndrome (ORPHA:420741, occasional)
- RNF170: autosomal dominant sensory ataxia 1 (OMIM:608984, 1/2)
- RNU12: Congenital cerebellar ataxia due to RNU12 mutation (ORPHA:512260, frequent)
- RNU4-2: neurodevelopmental disorder with hypotonia, brain anomalies, distinctive facies, and absent language (OMIM:620851, 15/15)
- RNU7-1: Aicardi-Goutières syndrome (ORPHA:51, frequent)
- RPGRIP1L (RPGRIP1 like): Joubert syndrome with renal defect (ORPHA:220497, frequent); Joubert syndrome with hepatic defect (ORPHA:1454, frequent)
- RPS20: Familial colorectal cancer Type X (ORPHA:440437, occasional)
- RPS6KA3: Coffin-Lowry syndrome (ORPHA:192, frequent)
- RPS6KC1: neurodevelopmental disorder with spasticity, thin corpus callosum, and decreased brain white matter (OMIM:621460, 1/1)
- RRM2B: Autosomal dominant progressive external ophthalmoplegia (ORPHA:254892, occasional)
- RSPRY1: Progressive spondyloepimetaphyseal dysplasia-short stature-short fourth metatarsals-intellectual disability syndrome (ORPHA:457395, very frequent)
- RTN2: neuronopathy, distal hereditary motor, autosomal recessive 11, with spasticity (OMIM:620854, 5/5); Autosomal dominant spastic paraplegia type 12 (ORPHA:100993, very frequent)
- RYR1 (ryanodine receptor 1): Congenital myopathy with myasthenic-like onset (ORPHA:424107, frequent); Autosomal dominant centronuclear myopathy (ORPHA:169189, frequent)
- SACS: Autosomal recessive spastic ataxia of Charlevoix-Saguenay (ORPHA:98, frequent)
- SAMD9L: Ataxia-pancytopenia syndrome (ORPHA:2585, very frequent)
- SAMHD1: Aicardi-Goutières syndrome (ORPHA:51, frequent)
- SBF1 (SET binding factor 1): Charcot-Marie-Tooth disease type 4B3 (OMIM:615284)
- SBF2: Charcot-Marie-Tooth disease type 4B2 (OMIM:604563); Charcot-Marie-Tooth disease type 4B2 (ORPHA:99956, very frequent)
- SCN1A: Non-specific early-onset epileptic encephalopathy (ORPHA:442835, occasional)
- SCN3A: Non-specific early-onset epileptic encephalopathy (ORPHA:442835, occasional)
- SCN4A: congenital myasthenic syndrome 16 (OMIM:614198, 1/1); Hyperkalemic periodic paralysis (ORPHA:682, frequent); Myotonia permanens (ORPHA:99735, occasional); 2 more
- SCN8A: Non-specific early-onset epileptic encephalopathy (ORPHA:442835, occasional)
- SDHA: neurodegeneration with ataxia and late-onset optic atrophy (OMIM:619259, 1/3)
- SEMA3A: Kallmann syndrome (ORPHA:478, occasional)
- SEMA4A: Familial colorectal cancer Type X (ORPHA:440437, occasional)
- SETX (senataxin): amyotrophic lateral sclerosis type 4 (OMIM:602433); Amyotrophic lateral sclerosis type 4 (ORPHA:357043, occasional)
- SGCB: Beta-sarcoglycan-related limb-girdle muscular dystrophy R4 (ORPHA:119, frequent)
- SGCD: autosomal recessive limb-girdle muscular dystrophy type 2F (OMIM:601287, 2/2)
- SH3TC2: Charcot-Marie-Tooth disease type 4C (OMIM:601596); Charcot-Marie-Tooth disease type 4C (ORPHA:99949, very frequent)
- SHQ1 (SHQ1, H/ACA ribonucleoprotein assembly factor): Early-onset generalized limb-onset dystonia (ORPHA:256, very frequent)
- SIGMAR1: Juvenile amyotrophic lateral sclerosis (ORPHA:300605, frequent)
- SKI: 1p36 deletion syndrome (ORPHA:1606, very frequent)
- SLC13A1: hyposulfatemia with skeletal dysplasia (OMIM:621654, 1/1)
- SLC13A5: Non-specific early-onset epileptic encephalopathy (ORPHA:442835, occasional)
- SLC18A2: Brain dopamine-serotonin vesicular transport disease (ORPHA:352649, very frequent)
- SLC18A3 (solute carrier family 18 member A3): congenital myasthenic syndrome 21 (OMIM:617239)
- SLC1A2: Non-specific early-onset epileptic encephalopathy (ORPHA:442835, occasional)
- SLC20A2: basal ganglia calcification, idiopathic, 1 (OMIM:213600)
- SLC25A19: progressive demyelinating neuropathy with bilateral striatal necrosis (OMIM:613710, 4/4)
- SLC25A4 (solute carrier family 25 member 4): Autosomal dominant progressive external ophthalmoplegia (ORPHA:254892, occasional)
- SLC2A3: Huntington disease (ORPHA:399, frequent)
- SLC30A10: Cirrhosis-dystonia-polycythemia-hypermanganesemia syndrome (ORPHA:309854, frequent)
- SLC30A9: psychomotor regression-oculomotor apraxia-movement disorder-nephropathy syndrome (OMIM:617595)
- SLC34A3 (solute carrier family 34 member 3): hereditary hypophosphatemic rickets with hypercalciuria (OMIM:241530)
- SLC38A3: Non-specific early-onset epileptic encephalopathy (ORPHA:442835, occasional)
- SLC39A14: hypermanganesemia with dystonia 2 (OMIM:617013, 3/9)
- SLC5A7: neuronopathy, distal hereditary motor, type 7A (OMIM:158580)
- SLC6A5 (solute carrier family 6 member 5): Hereditary hyperekplexia (ORPHA:3197, frequent)
- SLC6A8: creatine transporter deficiency (OMIM:300352)
- SLC7A6OS: epilepsy, progressive myoclonic, 12 (OMIM:619191, 6/6)
- SLC9A6: X-linked female-restricted neurodegenerative disorder with Parkinsonism and cognitive impairment (OMIM:301142, 2/3)
- SLC9A7 (solute carrier family 9 member A7): intellectual developmental disorder, X-linked 108 (OMIM:301024, 1/5)
- SMARCB1 (SWI/SNF related BAF chromatin remodeling complex subunit B1): Meningioma (ORPHA:2495, occasional)
- SMARCE1: Meningioma (ORPHA:2495, occasional)
- SMC1A: Atypical Rett syndrome (ORPHA:3095, very frequent)
- SMCHD1: Facioscapulohumeral dystrophy (ORPHA:269, frequent)
- SMO: Meningioma (ORPHA:2495, occasional)
- SNAP25: congenital myasthenic syndrome 18 (OMIM:616330, 1/1)
- SNAPC4: neurodevelopmental disorder with motor regression, progressive spastic paraplegia, and oromotor dysfunction (OMIM:620515, 10/10)
- SNCA: autosomal dominant Parkinson disease 1 (OMIM:168601)
- SNORD118: Leukoencephalopathy with calcifications and cysts (ORPHA:542310, occasional); leukoencephalopathy with calcifications and cysts (OMIM:614561)
- SORD: Juvenile amyotrophic lateral sclerosis (ORPHA:300605, frequent); neuronopathy, distal hereditary motor, autosomal recessive 8 (OMIM:618912)
- SOX10: Kallmann syndrome (ORPHA:478, occasional)
- SPART: Troyer syndrome (OMIM:275900)
- SPEN: 1p36 deletion syndrome (ORPHA:1606, very frequent)
- SPG11: Autosomal recessive spastic paraplegia type 11 (ORPHA:2822, frequent); Juvenile amyotrophic lateral sclerosis (ORPHA:300605, frequent); Charcot-Marie-Tooth disease axonal type 2X (OMIM:616668, 18/29)
- SPG21: Autosomal recessive spastic paraplegia type 21 (ORPHA:101001, frequent); mast syndrome (OMIM:248900, 14/14)
- SPG7: hereditary spastic paraplegia 7 (OMIM:607259, 3/3)
- SPRY4: Kallmann syndrome (ORPHA:478, occasional)
- SPTAN1: neuronopathy, distal hereditary motor, autosomal dominant 11 (OMIM:620528, 2/2); spastic paraplegia 91, autosomal dominant, with or without cerebellar ataxia (OMIM:620538, 15/15)
- SPTBN2: Spinocerebellar ataxia type 5 (ORPHA:98766, very frequent)
- SPTLC1: amyotrophic lateral sclerosis 27, juvenile (OMIM:620285, 1/1); Juvenile amyotrophic lateral sclerosis (ORPHA:300605, frequent)
- SPTLC2: Juvenile amyotrophic lateral sclerosis (ORPHA:300605, frequent)
- SQSTM1: neurodegeneration with ataxia, dystonia, and gaze palsy, childhood-onset (OMIM:617145); Behavioral variant of frontotemporal dementia (ORPHA:275864, occasional); Distal myopathy, Welander type (ORPHA:603, frequent)
- STAT4 (signal transducer and activator of transcription 4): Behçet disease (ORPHA:117, frequent)
- STRADA (STE20 related adaptor alpha): polyhydramnios, megalencephaly, and symptomatic epilepsy (OMIM:611087)
- STUB1: Autosomal recessive cerebellar ataxia due to STUB1 deficiency (ORPHA:412057, frequent)
- STX1A: Williams syndrome (ORPHA:904, very frequent)
- SUFU: Isolated Joubert syndrome (ORPHA:475, frequent); Meningioma (ORPHA:2495, occasional)
- SURF1: Charcot-Marie-Tooth disease type 4K (OMIM:616684)
- SYNE1: Autosomal recessive ataxia, Beauce type (ORPHA:88644, very frequent); Juvenile amyotrophic lateral sclerosis (ORPHA:300605, frequent); Autosomal dominant Emery-Dreifuss muscular dystrophy (ORPHA:98853, frequent)
- SYNE2: Autosomal dominant Emery-Dreifuss muscular dystrophy (ORPHA:98853, frequent)
- SYNGAP1: Non-specific early-onset epileptic encephalopathy (ORPHA:442835, occasional); SYNGAP1-related developmental and epileptic encephalopathy (ORPHA:544254, frequent)
- SYNJ1: Non-specific early-onset epileptic encephalopathy (ORPHA:442835, occasional); early-onset Parkinson disease 20 (OMIM:615530, 1/2)
- SYT14: Autosomal recessive cerebellar ataxia-psychomotor delay syndrome (ORPHA:284271, very frequent); autosomal recessive spinocerebellar ataxia 11 (OMIM:614229, 2/2)
- SZT2: Non-specific early-onset epileptic encephalopathy (ORPHA:442835, occasional)
- TACR3: Kallmann syndrome (ORPHA:478, occasional)
- TAF1: X-linked dystonia-parkinsonism (ORPHA:53351, occasional); intellectual developmental disorder, X-linked, syndromic 33 (OMIM:300966, 4/8)
- TAFAZZIN: Barth syndrome (OMIM:302060)
- TANGO2: recurrent metabolic encephalomyopathic crises-rhabdomyolysis-cardiac arrhythmia-intellectual disability syndrome (OMIM:616878)
- TARDBP: Juvenile amyotrophic lateral sclerosis (ORPHA:300605, frequent)
- TBC1D23: pontocerebellar hypoplasia, type 11 (OMIM:617695)
- TBL2: Williams syndrome (ORPHA:904, very frequent)
- TBP: Spinocerebellar ataxia type 17 (ORPHA:98759, very frequent)
- TCAP: autosomal recessive limb-girdle muscular dystrophy type 2G (OMIM:601954)
- TCEAL1: neurodevelopmental disorder with gait disturbance, dysmorphic facies, and behavioral abnormalities, X-linked (OMIM:301094, 6/7)
- TCTN1: Isolated Joubert syndrome (ORPHA:475, frequent)
- TCTN2: Isolated Joubert syndrome (ORPHA:475, frequent); Joubert syndrome 24 (OMIM:616654, 1/1)
- TCTN3: Isolated Joubert syndrome (ORPHA:475, frequent); Orofaciodigital syndrome type 6 (ORPHA:2754, frequent)
- TEFM: combined oxidative phosphorylation deficiency 58 (OMIM:620451, 4/7)
- TERT: Meningioma (ORPHA:2495, occasional)
- TFG: hereditary motor and sensory neuropathy, Okinawa type (OMIM:604484)
- TGFBR2: Lynch syndrome (ORPHA:144, occasional)
- TGM6: Spinocerebellar ataxia type 35 (ORPHA:276193, frequent); spinocerebellar ataxia type 35 (OMIM:613908, 8/11)
- THOC2: X-linked intellectual disability-short stature-overweight syndrome (ORPHA:457240, occasional); intellectual developmental disorder, X-linked, syndromic, Kumar type (OMIM:300957, 18/38)
- TIA1: Distal myopathy, Welander type (ORPHA:603, frequent)
- TLR4: Behçet disease (ORPHA:117, frequent)
- TMCO1: craniofacial dysmorphism, skeletal anomalies, and impaired intellectual development 1 (OMIM:213980, 11/11)
- TMEM106B: Behavioral variant of frontotemporal dementia (ORPHA:275864, occasional)
- TMEM216: Orofaciodigital syndrome type 6 (ORPHA:2754, frequent)
- TMEM218: Isolated Joubert syndrome (ORPHA:475, frequent)
- TMEM231: Orofaciodigital syndrome type 6 (ORPHA:2754, frequent)
- TMEM237: Joubert syndrome with renal defect (ORPHA:220497, frequent); Isolated Joubert syndrome (ORPHA:475, frequent)
- TMEM270: Williams syndrome (ORPHA:904, very frequent)
- TMEM43: Autosomal dominant Emery-Dreifuss muscular dystrophy (ORPHA:98853, frequent)
- TMEM67: Isolated Joubert syndrome (ORPHA:475, frequent); Joubert syndrome with hepatic defect (ORPHA:1454, frequent)
- TNNT1: nemaline myopathy 5C, autosomal dominant (OMIM:620389, 2/9)
- TOGARAM1: Isolated Joubert syndrome (ORPHA:475, frequent)
- TOPORS: Orofaciodigital syndrome type 6 (ORPHA:2754, frequent)
- TOR1A: Early-onset generalized limb-onset dystonia (ORPHA:256, very frequent)
- TPK1: childhood encephalopathy due to thiamine pyrophosphokinase deficiency (OMIM:614458, 3/10)
- TPM2: congenital myopathy 23 (OMIM:609285, 2/2); Typical nemaline myopathy (ORPHA:171436, frequent); Childhood-onset nemaline myopathy (ORPHA:171439, frequent)
- TPM3 (tropomyosin 3): Intermediate nemaline myopathy (ORPHA:171433, frequent); Childhood-onset nemaline myopathy (ORPHA:171439, frequent)
- TPP1: Childhood-onset autosomal recessive slowly progressive spinocerebellar ataxia (ORPHA:284324, frequent)
- TRAF7: Meningioma (ORPHA:2495, occasional)
- TRAK1: Non-specific early-onset epileptic encephalopathy (ORPHA:442835, occasional)
- TRAPPC11: autosomal recessive limb-girdle muscular dystrophy type R18 (OMIM:615356); TRAPPC11-related limb-girdle muscular dystrophy R18 (ORPHA:369840, frequent); Intellectual disability-hyperkinetic movement-truncal ataxia syndrome (ORPHA:369847, frequent)
- TREM2 (triggering receptor expressed on myeloid cells 2): Behavioral variant of frontotemporal dementia (ORPHA:275864, occasional); polycystic lipomembranous osteodysplasia with sclerosing leukoencephalopathy 2 (OMIM:618193); polycystic lipomembranous osteodysplasia with sclerosing leukoencephalopathy 1 (OMIM:221770)
- TREX1: Aicardi-Goutières syndrome (ORPHA:51, frequent)
- TRIM32: TRIM32-related limb-girdle muscular dystrophy R8 (ORPHA:1878, very frequent)
- TRMT2B: Juvenile amyotrophic lateral sclerosis (ORPHA:300605, frequent)
- TRPV4: Spondylometaphyseal dysplasia, Kozlowski type (ORPHA:93314, occasional)
- TTBK2: Spinocerebellar ataxia type 11 (ORPHA:98767, very frequent)
- TTN: myopathy, myofibrillar, 9, with early respiratory failure (OMIM:603689); Hereditary myopathy with early respiratory failure (ORPHA:178464, frequent); Tibial muscular dystrophy (ORPHA:609, frequent)
- TTPA: Ataxia with vitamin E deficiency (ORPHA:96, frequent); familial isolated deficiency of vitamin E (OMIM:277460, 1/1)
- TUBA4A: spastic ataxia 11, autosomal dominant (OMIM:621226, 19/19)
- TUBB2B: Dysequilibrium syndrome (ORPHA:1766, very frequent)
- TUBB4A: Primary dystonia, DYT4 type (ORPHA:98805, frequent)
- TWNK: Autosomal dominant progressive external ophthalmoplegia (ORPHA:254892, occasional); progressive external ophthalmoplegia with mitochondrial DNA deletions, autosomal dominant 3 (OMIM:609286)
- TYROBP: polycystic lipomembranous osteodysplasia with sclerosing leukoencephalopathy 1 (OMIM:221770)
- UBA5: Non-specific early-onset epileptic encephalopathy (ORPHA:442835, occasional)
- UBAC2: Behçet disease (ORPHA:117, frequent)
- UBAP1: spastic paraplegia 80, autosomal dominant (OMIM:618418); Autosomal dominant spastic paraplegia type 12 (ORPHA:100993, very frequent)
- UBE4B: 1p36 deletion syndrome (ORPHA:1606, very frequent)
- UBQLN2: Juvenile amyotrophic lateral sclerosis (ORPHA:300605, frequent)
- UFSP2: Non-specific early-onset epileptic encephalopathy (ORPHA:442835, occasional)
- UNC13A: intellectual developmental disorder with seizures and dysmorphic facies (OMIM:621457, 1/1)
- USP7: Hao-Fountain syndrome due to 16p13.2 microdeletion (ORPHA:500055, frequent)
- USP9X: X-linked female restricted facial dysmorphism-short stature-choanal atresia-intellectual disability (ORPHA:480880, occasional)
- VAMP1: Autosomal dominant spastic ataxia type 1 (ORPHA:251282, frequent); spastic ataxia 1 (OMIM:108600)
- VCP: inclusion body myopathy with Paget disease of bone and frontotemporal dementia type 1 (OMIM:167320); Autosomal dominant Charcot-Marie-Tooth disease type 2Y (ORPHA:435387, frequent); frontotemporal dementia and/or amyotrophic lateral sclerosis 6 (OMIM:613954, 1/9); 3 more
- VDR: Hypocalcemic vitamin D-resistant rickets (ORPHA:93160, frequent); vitamin D-dependent rickets, type 2A (OMIM:277440)
- VLDLR (very low density lipoprotein receptor): Dysequilibrium syndrome (ORPHA:1766, very frequent)
- VPS37A: hereditary spastic paraplegia 53 (OMIM:614898)
- VPS37D (VPS37D subunit of ESCRT-I): Williams syndrome (ORPHA:904, very frequent)
- WARS1: neuronopathy, distal hereditary motor, type 9 (OMIM:617721)
- WARS2: WARS2-related combined oxidative phosphorylation defect (ORPHA:572798, frequent)
- WASHC5: Autosomal dominant spastic paraplegia type 8 (ORPHA:100989, very frequent)
- WDR11: Kallmann syndrome (ORPHA:478, occasional)
- WDR48: Autosomal recessive spastic paraplegia type 60 (ORPHA:401800, frequent)
- WDR81: Dysequilibrium syndrome (ORPHA:1766, very frequent)
- WNT1: Idiopathic juvenile osteoporosis (ORPHA:85193, frequent)
- WNT3A: Idiopathic juvenile osteoporosis (ORPHA:85193, frequent)
- WSB2: Luo-Agrawal neurodevelopmental syndrome (OMIM:621552, 1/1)
- XPO1: 2p15p16.1 microdeletion syndrome (ORPHA:261349, occasional)
- XPR1: basal ganglia calcification, idiopathic, 1 (OMIM:213600)
- XRCC4: short stature, microcephaly, and endocrine dysfunction (OMIM:616541, 2/2)
- YARS1: Charcot-Marie-Tooth disease dominant intermediate C (OMIM:608323, 1/1)
- YWHAG: Non-specific early-onset epileptic encephalopathy (ORPHA:442835, occasional)
- ZBTB20: Intellectual disability-cataracts-calcified pinnae-myopathy syndrome (ORPHA:3042, very frequent)
- ZFTA: Ependymoma (ORPHA:251636, occasional)
- ZFYVE26: Kjellin syndrome (ORPHA:100996, frequent)

Genes in whose patients this phenotype was looked for and not seen (3):
- EMD : dilated cardiomyopathy 3C (OMIM:301163, 0/1)
- LAMB1 (laminin subunit beta 1): adult-onset leukoencephalopathy without lacunae (OMIM:621424, 0/5)
- TSPOAP1 : dystonia 22, adult-onset (OMIM:620456, 0/3)
